# A-type (transient outward) potassium channel activity

Organism: Xenopus tropicalis
Source: Gene Ontology annotations
Aspect: molecular function
Evidence codes: IBA biological aspect of ancestor; IEA electronic annotation

Enables the transmembrane transfer of a potassium ion by an outwardly-rectifying voltage-gated channel that produces a transient outward current upon a step change in membrane potential.

Genes annotated directly (3):
- kcnd2 (potassium channel, voltage gated Shal related subfamily D, member 2): enables, IBA
- kcnd1 (potassium channel, voltage gated Shal related subfamily D, member 1): enables, IEA; IBA
- kcnd3 (potassium channel, voltage gated Shal related subfamily D, member 3): enables, IBA

Identifier: GO:0005250
Parent terms: is a outward rectifier potassium channel activity
